BICR22_UPPER_AERODIGESTIVE_TRACT
Homo sapiens, Harmonizome dataset CCLE Cell Line Proteomics

Oral Cavity Squamous Cell Carcinoma cell line (Cancer Cell Line Encyclopedia)

Link: https://depmap.org/portal/cell_line/BICR22_UPPER_AERODIGESTIVE_TRACT
Set type: cell line
Association: gene-cell line associations by differential expression of genes across cell lines
Measurement: protein expression by mass spectrometry

Genes (334):
GNAQ, PAX1, L3MBTL3, MMADHC, CDC34, PPP2R3C, UNC45A, LRATD1, CLCN2, TMEM87B, EDIL3, ELMO1, CHRNE, TIMM13, TMEM120A, C14orf93, FERMT2, SLC6A15, METTL15, MCAT, MSI2, FSD1L, PLCB4, CAMKK1, EIF5A2,
SRGAP3, RNF34, SLC25A16, HDHD3, VCAN, PCDHGC4, FAM110A, VHL, LIMK2, BAD, TUBA1C, DNAJC2, MAN2C1, GTF2H2, DDX18, RHBDD1, NHEJ1, TMT1B, TNFAIP3, TCAF2, ARMC9, ESF1, ABRACL, NMRAL1, SPEN,
RHBDD2, DUSP3, CAND2, CAND1, PCBP2, PRP4K, RHOJ, METTL26, IPO4, NUDT16, HLA-A, QRICH1, ZNF408, SRBD1, CHFR, EIF3L, EIF4A3, SATB1, SNX33, PPIP5K1, EDRF1, PLCB3, MARK2, ADAM10, CSNK2B,
CCDC90B, ARCN1, DNAJA3, VGLL1, YBX2, RAB33A, ATP5F1E, SERBP1, NTAN1, ALG6, TTLL12, PGM1, SUV39H2, DGCR6L, NT5C3A, TBPL1, FAM50A, HDAC9, CCDC61, DDX19A, CNPY3, PI4K2A, TPM1, APOBEC3D, FNBP4,
VPS16, MITD1, TK1, EIF3E, PNKD, PLXNA3, CRABP1, AAMP, FREM2, SRP19, NCKAP1L, TRAPPC4, SMARCE1, DVL1, NCBP3, EPB41, PNMA1, FADD, ZMIZ2, FGGY, CHTF8, RAP2B, RAP1GAP2, INPP1, NSUN7,
MSLN, OSTC, KBTBD7, TIA1, DDX12P, FBL, DENND4B, DKC1, PM20D2, YTHDC2, ARPIN, EPN2, KARS1, ADIPOR1, NUP50, C11orf68, TMEM160, DXO, CAVIN2, GLRX5, CFAP97, AQR, NOC3L, MSANTD2, PDS5A,
MAN2B2, PQBP1, EIF3M, PMM1, RUFY3, SLMAP, UBE2R2, SUOX, SNX17, ABCC10, NDUFA3, KNSTRN, OXSR1, DLST, HCLS1, TMEM231, ATP12A, DIS3, STK17B, MAP3K1, PSMD10, PUM2, PPP2R1A, ARFGAP3, EEF1AKMT2,
UBA5, ICAM5, RPS13, MCCC1, ITPA, DEFA6, RABIF, FABP6, DMXL2, COL4A5, POLA2, COMMD9, AK5, CAPZB, COX5A, ATG13, PKD2, KPNA2, VTA1, RUVBL2, HTT, WNT5A, BPNT1, DPY19L3, YY1AP1,
RNF214, TRIT1, HABP4, GOLIM4, HSDL2, MRPL39, GPBP1L1, FASTKD1, TCF3, IGF2BP2, SDSL, DDR2, HMBS, ROGDI, C3orf38, DGAT1, SIKE1, LYSMD3, ATF7IP, USP5, MYH2, ARHGAP26, VPS11, IGSF8, OPLAH,
FBXW9, APC, GAK, GNA11, ABHD6, GFOD2, TIGAR, STN1, GPANK1, DNMT3B, CCL15, ST7, MRPL11, PDE5A, TMPO, PABIR1, SDHB, RFC1, FHL2, OGFOD2, MAN2A1, CHMP1B, SIPA1L1, RDH14, GADD45GIP1,
METTL18, MGRN1, HAUS2, COXFA4, HPF1, R3HDM1, TSNAX, RAB6C, LDHD, RIDA, POLL, LEO1, SNW1, PLEKHO2, CTSK, DHRS11, ACP1, ATP2C1, INPP5D, ASAH1, NAA20, RNF5, STRIP1, SLC16A7, TAF5,
BIRC2, ADGRF1, SAXO6, ARSL, PPIL4, UBE2M, GGA2, WDR83, CRK, C5orf22, PSMA8, MACROD1, LANCL1, SHPRH, GPN1, TNIP2, S100A4, PHLDA3, AIFM1, ALKBH3, METTL3, CEP170, P3H3, TRIM23, HNRNPA0,
PRPF31, KRT7, TBC1D17, LPGAT1, RNF10, PPA2, ODF1, ZFYVE21, ALDH1A3, CEP41, UROS, ABHD14B, CPA4, CAPN1, MRPS31, SOX6, ZNF703, SKP2, TRIP4, NDUFA8, RFX1, EPS8, OTUD7B, ZNF777, NT5DC1,
EXOSC4, RIOK1, G3BP2, SLC25A21, NIPSNAP3A, SETD2, POP5, BDH2, ACADVL
